# Glioma stem cell, Brain, Glioblastoma

Organism: Homo sapiens
Source: CellMarker 2.0
Tissue: Brain
Condition: Glioblastoma

Marker genes (7):
- PROM1 (prominin 1): reported as CD133; experiment (PMID 32788653)
- A2B5: experiment (PMID 32788653)
- SOX2 (SRY-box transcription factor 2): experiment (PMID 33311703)
- Nestin: experiment (PMID 33311703)
- CD44 (CD44 molecule (IN blood group)): experiment (PMID 32788653)
- FUT4 (fucosyltransferase 4): reported as CD15; experiment (PMID 32788653)
- EGFR (epidermal growth factor receptor): experiment (PMID 33311703)

Papers: EGFR/FOXO3a/BIM signaling pathway determines chemosensitivity of BMP4-differentiated glioma stem cells to temozolomide. Experimental & molecular medicine 2020 (PMID 32788653) | Development of a miRNA-controlled dual-sensing system and its application for targeting miR-21 signaling in tumorigenesis. Experimental & molecular medicine 2020 (PMID 33311703)
